microRNA set: diphthine-ammonia ligase activity (GO:0017178)
Species: Mus musculus
Database: miEAA, GO Annotations indirect mature

microRNAs (20):
- mmu-miR-466e-3p
- mmu-miR-3064-5p
- mmu-miR-466q
- mmu-miR-467g
- mmu-miR-743a-3p
- mmu-miR-201-5p
- mmu-miR-669m-3p
- mmu-miR-1896
- mmu-miR-669f-3p
- mmu-miR-466a-3p
- mmu-miR-129-2-3p
- mmu-miR-129-1-3p
- mmu-miR-466d-3p
- mmu-miR-297b-3p
- mmu-miR-199b-3p
- mmu-miR-199a-3p
- mmu-miR-743b-3p
- mmu-miR-3085-3p
- mmu-miR-466n-3p
- mmu-miR-129-5p
